Organism: Homo sapiens
Source: ChEA3 tissue library, prostate
Content: genes co-expressed with the factor in samples of this tissue

Co-expressed genes (300):
RXRA, HCFC1, HTT, PCNX3, ARHGAP35, CDC42BPB, INTS1, SBF1, ZER1, MLLT1, RAPGEF1, SCAF1, RP11-40A7.2, GPSM1, PTPRS, PRRC2B, TAOK2, TBC1D9B, PTPRF, CELSR1, PLEKHH3, NDST1, DGCR2, PHF2, CBX6,
WDR81, ZC3H4, CEP170B, PIP5K1C, ABCA2, RBM15B, BRPF3, CIC, ZBED1, ABL1, DNAJC5, SLC38A10, NCS1, KDM5C, PIEZO1, PRR12, PRRC2A, CAMSAP1, MEGF8, MVB12B, AP5B1, TCAF1P1, MAST3, IGF2R, TBC1D13,
ZNF512B, FAAP100, MBOAT7, TMEM184B, AJM1, ANKRD52, SPPL2B, ZGPAT, MAML1, RPTOR, USP20, USF2, GALNT10, GPR107, ATG2A, WIZ, RABL6, RP11-958N24.1, AGPAT3, CASTOR2, STK35, DAG1, PIK3R2, USP22, PRPF8,
PLXNB2, EPB41L1, EDC3, SUPT5H, CRTC1, GMIP, SPATA20, BCR, GNA11, ANAPC2, CSNK1D, NFE2L1, KIF1C, CASKIN2, WBP1L, ARVCF, PIP4K2B, RPS6KA2, TLN1, MXD4, RFX1, TSC2, SPHK2, MIGA2, ANKS1A,
CELSR2, PKD1, KDM3B, NPTXR, USP19, SACK1H, CYB5R3, BAG6, KLHL36, PSKH1, HS6ST1, CDK9, PRKACA, AP2A1, MCM3AP, AP1B1, TBC1D16, DGCR8, PTPA, CAMTA2, ZNF319, ERBB2, SUFU, SREBF2, ZNF646,
SLC2A4RG, EVI5L, DYRK1B, PLD3, ZNF865, DVL2, DIDO1, MTSS2, KLF13, PI4KA, FAM53B, ZCCHC14, COQ8B, TNRC18, EDC4, FBRS, LDB1, GNA12, BRD3, SLC43A2, FPGS, MTCL2, RIMS4, NDOR1, TTYH3,
GNAS, AKT2, ABR, HDAC10, DVL3, IQCE, LRFN3, CLSTN3, BCL9L, DAGLA, MAPK7, ADCY1, BTBD2, CRACD, TOB2, MEX3D, GAS2L1, ARHGAP33, FAM168B, RAI1, ZNF142, FOXK1, FBXW5, CDIPT, ADGRG1,
LRP5, NLRX1, SLC12A7, TADA2B, ARF3, PMS2P4, SLC26A11, TFE3, WWP2, CABIN1, MYH9, VAV2, MYO1C, PKD1P1, GLG1, BMF, ADAMTS13, PTK2B, CHPF2, ADGRL1, LYNX1, FAM120A, PTPN23, CMTM4, CDC42BPG,
RTL6, FLOT2, MAP1B, TNPO2, GBF1, ULK1, CCAR2, ZNRF2P1, SIX5, CAMSAP3, PLPPR2, SH3PXD2B, BLTP2, ABCA7, RPAP1, LASP1, STARD3, PLXNB3, RP11-1415C14.3, SETD1A, RNF44, SNN, TSPYL1, ARHGDIA, FCGBP,
PACS2, PPDPF, AREL1, LAMA5, TEPSIN, MAN2B1, KLHL25, SCAMP4, ZBTB47, TRAF3, TESK1, KIAA1671, KDM2A, SSH3, MARK2, EPN1, SPTAN1, GTPBP6, BCORL1, PHRF1, SLC44A2, LSS, FLNA, UBN1, ABCA3,
EXTL3, PLXNA1, CTBP1, INTS15, FZR1, REXO1, ZNF75A, TMEM94, MAN1B1, TMPRSS6, NHSL3, CAPNS1, FAM234A, SMAD6, TBL1X, TBC1D25, ATP13A1, SCAMP2, MKNK2, SNRNP200, GYS1, NEK6, STK11, PAK4, PPP1R10,
KIF1A, AMOT, LLGL1, ATXN1L, TOM1L2, MAPK8IP1, SF3A1, TP53I13, NISCH, PDXK, LPIN2, PTPN6, FBXO10, WFS1, MYH10, NSMF, UPF1, ZC3H7B, TRAPPC14, PNPLA6, NOXA1, CACFD1, UBA1, GATA2, MINK1

Transcription factor: NACC2 (NACC family member 2)
